Pathway: epidermal growth factor/neuregulin signaling pathway
Species: Mus musculus
Database: Rat Genome Database Pathway Ontology annotations
Description: Members of the EGF/neuregulin superfamily are important regulators of tissue development and repair. A characteristic feature is the presence of the EGF module, a 36-40 amino acid sequence with a disulfide-bonded three-loop structure necessary for receptor binding.
Identifier: PW:0000170
Parent terms: is a growth factor signaling pathway
Child terms with annotated genes: altered epidermal growth factor/neuregulin signaling pathway (4)
Evidence codes: IEA electronic annotation; ISO sequence orthology; TAS traceable author statement

Genes annotated directly (31):
- Adam10 (a disintegrin and metallopeptidase domain 10): TAS PMID:15688065
- Adam12 (ADAM metallopeptidase domain 12): TAS PMID:15688065
- Adam17 (a disintegrin and metallopeptidase domain 17): TAS PMID:15688065
- Adam19 (ADAM metallopeptidase domain 19): TAS PMID:15688065
- Adam9 (ADAM metallopeptidase domain 9): TAS PMID:15688065
- Areg (amphiregulin): IEA from KEGG; ISO from PID; ISO PMID:15509566; 1 more
- Btc (betacellulin, epidermal growth factor family member): IEA from KEGG; ISO from PID; ISO PMID:11564606; 1 more
- Cbl (Cbl proto-oncogene): IEA from KEGG; ISO PMID:16829981
- Egf (epidermal growth factor): IEA from KEGG; ISO from PID; ISO PMID:15982853; 1 more
- Egfr (epidermal growth factor receptor): IEA from KEGG; ISO from PID; ISO PMID:15486316; 2 more
- Epgn (epithelial mitogen): ISO PMID:15982853
- Erbb2 (erb-b2 receptor tyrosine kinase 2): IEA from KEGG; ISO from PID; ISO PMID:15982853
- Erbb3 (erb-b2 receptor tyrosine kinase 3): IEA from KEGG; ISO from PID; ISO PMID:14711829; 2 more
- Erbb4 (erb-b2 receptor tyrosine kinase 4): IEA from KEGG; ISO PMID:18519747
- Ereg (epiregulin): IEA from KEGG; ISO from PID; ISO PMID:15982853
- Gper1 (G protein-coupled estrogen receptor 1): ISO PMID:20445128
- Grb2 (growth factor receptor bound protein 2): IEA from KEGG; ISO from PID; ISO PMID:16829981
- Hbegf (heparin-binding EGF-like growth factor): IEA from KEGG; ISO from PID; ISO PMID:15486316; 1 more
- Nrg1 (neuregulin 1): IEA from KEGG; ISO PMID:18519747
- Nrg2 (neuregulin 2): IEA from KEGG; ISO from PID; ISO PMID:18519747; 1 more
- Nrg3 (neuregulin 3): IEA from KEGG; ISO from PID; ISO PMID:18519747
- Nrg4 (neuregulin 4): IEA from KEGG; ISO from PID; ISO PMID:18519747
- Pdk1 (pyruvate dehydrogenase kinase, isoenzyme 1): ISO PMID:15007074
- Pik3r1 (phosphoinositide-3-kinase regulatory subunit 1): IEA from KEGG; ISO from PID; ISO PMID:16829981
- Prkcz (protein kinase C, zeta): ISO PMID:15007074
- Ptprj (protein tyrosine phosphatase receptor type J): ISO PMID:16829981
- Shc1 (src homology 2 domain-containing transforming protein C1): IEA from KEGG; ISO PMID:16829981
- Sos1 (SOS Ras/Rac guanine nucleotide exchange factor 1): IEA from KEGG; ISO from PID; ISO PMID:16829981; 1 more
- Sos2 (SOS Ras/Rho guanine nucleotide exchange factor 2): IEA from KEGG; ISO PMID:16829981
- Src (src proto-oncogene, non-receptor tyrosine kinase): IEA from KEGG; ISO from PID; ISO PMID:15856020
- Tgfa (transforming growth factor alpha): IEA from KEGG; ISO from PID; ISO PMID:15982853

Genes annotated directly: IEA from KEGG (51):
- Akt2 (Akt serine/threonine kinase 2)
- Rps6kb2 (ribosomal protein S6 kinase B2)
- Map2k2 (mitogen-activated protein kinase kinase 2)
- Akt3 (Akt serine/threonine kinase 3)
- Eif4ebp1 (eukaryotic translation initiation factor 4E binding protein 1)
- Cdkn1b (cyclin dependent kinase inhibitor 1B)
- Cblc (Cbl proto-oncogene c)
- Mtor (mechanistic target of rapamycin kinase)
- Stat5b (signal transducer and activator of transcription 5B)
- Pik3cg (phosphatidylinositol-4,5-bisphosphate 3-kinase catalytic subunit gamma)
- Kras (Kras proto-oncogene, GTPase)
- Abl1 (Abl proto-oncogene 1, non-receptor tyrosine kinase)
- Elk1 (ETS transcription factor ELK1)
- Mapk8 (mitogen-activated protein kinase 8)
- Crk (Crk proto-oncogene, adaptor protein)
- Pak5 (p21 (RAC1) activated kinase 5)
- Pak4 (p21 (RAC1) activated kinase 4)
- Map2k4 (mitogen-activated protein kinase kinase 4)
- Braf (B-Raf proto-oncogene, serine/threonine kinase)
- Myc (Myc proto-oncogene, bHLH transcription factor)
- Rps6kb1 (ribosomal protein S6 kinase B1)
- Camk2b (calcium/calmodulin-dependent protein kinase II, beta)
- Jun (Jun proto-oncogene, AP-1 transcription factor subunit)
- Pak6 (p21 (RAC1) activated kinase 6)
- Raf1 (Raf1 proto-oncogene, serine/threonine kinase)
- Shc4 (SHC (Src homology 2 domain containing) family, member 4)
- Ptk2 (PTK2 protein tyrosine kinase 2)
- Cblb (Cbl proto-oncogene b)
- Prkca (protein kinase C, alpha)
- Pik3r5 (phosphoinositide-3-kinase regulatory subunit 5)
- Plcg2 (phospholipase C, gamma 2)
- Abl2 (ABL proto-oncogene 2, non-receptor tyrosine kinase)
- Pak3 (p21 (RAC1) activated kinase 3)
- Bad (BCL2-associated agonist of cell death)
- Map2k7 (mitogen-activated protein kinase kinase 7)
- Cdkn1a (cyclin dependent kinase inhibitor 1A)
- Map2k1 (mitogen-activated protein kinase kinase 1)
- Camk2a (calcium/calmodulin-dependent protein kinase II alpha)
- Prkcb (protein kinase C, beta)
- Camk2g (calcium/calmodulin-dependent protein kinase II gamma)
- Mapk9 (mitogen-activated protein kinase 9)
- Shc3 (src homology 2 domain-containing transforming protein C3)
- Crkl (Crk like proto-oncogene, adaptor protein)
- Camk2d (calcium/calmodulin-dependent protein kinase II, delta)
- Shc2 (SHC (Src homology 2 domain containing) transforming protein 2)
- Gsk3b (glycogen synthase kinase 3 beta)
- Mapk10 (mitogen-activated protein kinase 10)
- Araf (Araf proto-oncogene, serine/threonine kinase)
- Akt1 (Akt serine/threonine kinase 1)
- Pak2 (p21 (RAC1) activated kinase 2)
- Stat5a (signal transducer and activator of transcription 5A)

Genes annotated directly: IEA from KEGG; ISO from PID (14):
- Gab1 (growth factor receptor bound protein 2-associated protein 1)
- Hras (Hras proto-oncogene, GTPase)
- Mapk1 (mitogen-activated protein kinase 1)
- Mapk3 (mitogen-activated protein kinase 3)
- Nck1 (non-catalytic region of tyrosine kinase adaptor protein 1)
- Nck2 (non-catalytic region of tyrosine kinase adaptor protein 2)
- Nras (Nras proto-oncogene, GTPase)
- Pak1 (p21 (RAC1) activated kinase 1)
- Pik3ca (phosphatidylinositol-4,5-bisphosphate 3-kinase catalytic subunit alpha)
- Pik3cb (phosphatidylinositol-4,5-bisphosphate 3-kinase catalytic subunit beta)
- Pik3cd (phosphatidylinositol-4,5-bisphosphate 3-kinase catalytic subunit delta)
- Pik3r2 (phosphoinositide-3-kinase regulatory subunit 2)
- Pik3r3 (phosphoinositide-3-kinase regulatory subunit 3)
- Plcg1 (phospholipase C, gamma 1)

Genes annotated directly: ISO from PID (13):
Hsp90aa1, Ptpn11, Stat1, Ptpn6, Gsn, Wasl, Gnai1, Stat3, Pip5k1c, Rasa1, Tln1, Ptpn1, Gnai3
